growth factor binding
Mus musculus, miEAA, miRPathDB GO Molecular function mature

microRNAs (6):
- mmu-miR-125b-2-3p
- mmu-miR-148a-3p
- mmu-miR-148b-3p
- mmu-miR-152-3p
- mmu-miR-1960
- mmu-miR-201-5p
